# peroxisome biogenesis disorder 3A (Zellweger)

Organism: Homo sapiens
Source: GenCC gene-disease validity submissions

Genes (1):
- PEX12 (peroxisomal biogenesis factor 12): strong (autosomal recessive, Labcorp Genetics (formerly Invitae)) PMID:9090384 PMID:9632816; definitive (autosomal recessive, Myriad Women's Health); definitive (autosomal recessive, G2P)

Identifier: MONDO:0013927
